PD193564
Homo sapiens, Probes & Drugs

Targets (4):
- FGFR1 (fibroblast growth factor receptor 1): biochemical pActivity 8.35
- FGFR2 (fibroblast growth factor receptor 2): biochemical pActivity 8.66
- FGFR3 (fibroblast growth factor receptor 3): biochemical pActivity 8.77
- FGFR4 (fibroblast growth factor receptor 4): inhibitor; covalent; biochemical pActivity 8.82; cellular pActivity 8.63
